GO term: transforming growth factor beta receptor activity, type I
Species: Homo sapiens
Database: Gene Ontology annotations
Description: Combining with a complex of transforming growth factor beta and a type II TGF-beta receptor to initiate a change in cell activity; upon binding, acts as a downstream transducer of TGF-beta signals.
Identifier: GO:0005025
Synonyms: type I TGF-beta receptor activity; type I TGFbeta receptor activity; type I transforming growth factor beta receptor activity
Parent terms: is a transforming growth factor beta receptor activity
Aspect: molecular function
Evidence codes: IBA biological aspect of ancestor; IDA direct assay; IEA electronic annotation; ISS sequence or structural similarity

Genes annotated directly (5):
- ACVR1 (activin A receptor type 1): enables, IBA; IEA
- ACVRL1 (activin A receptor like type 1): enables, IDA PMID:8242742; IBA
- BMPR1A (bone morphogenetic protein receptor type 1A): enables, IDA (has input SAMD1; directly positively regulates DNA-binding transcription factor activity) PMID:9136927; IDA (has input SMAD1; directly positively regulates DNA-binding transcription factor activity, RNA polymerase II-specific) PMID:9136927; IDA (directly positively regulates DNA-binding transcription activator activity, RNA polymerase II-specific) PMID:9136927; IDA (directly positively regulates DNA-binding transcription factor activity, RNA polymerase II-specific) PMID:9136927; 1 more
- BMPR1B (bone morphogenetic protein receptor type 1B): enables, IBA; IEA
- TGFBR1 (transforming growth factor beta receptor 1): enables, IDA PMID:8752209; ISS; IBA

Complexes and other annotated entities (2):
- TGF-beta-1-TGFR complex: enables, IDA PMID:12065756
- TGF-beta-3-TGFR complex: enables, IDA PMID:1333888
